Organism: Homo sapiens
Source: Enrichr library ClinVar 2025
Set type: genes associated with a disease
Resource: https://www.ncbi.nlm.nih.gov/clinvar/

Genes (18):
- TCTN2 (tectonic family member 2)
- CC2D2A (coiled-coil and C2 domain containing 2A)
- TMEM67 (transmembrane protein 67)
- FTO (FTO alpha-ketoglutarate dependent dioxygenase)
- RPGRIP1L (RPGRIP1 like)
- B9D2 (B9 domain containing 2)
- CSPP1 (centrosome and spindle pole associated protein 1)
- TMEM231 (transmembrane protein 231)
- TGFB1 (transforming growth factor beta 1)
- TMEM216 (transmembrane protein 216)
- CEP290 (centrosomal protein 290)
- B9D1 (B9 domain containing 1)
- ATP6V0A2 (ATPase H+ transporting V0 subunit a2)
- TMEM237 (transmembrane protein 237)
- TMEM107 (transmembrane protein 107)
- MKS1 (MKS transition zone complex subunit 1)
- NPHP3 (nephrocystin 3)
- TCTN1 (tectonic family member 1)

Gene list: MECKEL-GRUBER SYNDROME
